PMC7493844-12859 2020 3520 MOESM2 ESM.xlsx-angiogenesis-MAP2K4 MAP2K4
Homo sapiens, Enrichr library Rummagene kinases

Study: PMC7493844
Set type: gene sets mined from supplementary tables of open-access papers
Resource: https://rummagene.com/

Genes (14):
AKT3 APC CRK CTNNB1 F2R F3 JAK1 MAP3K1 MAPK1 MAPK6 PAK2 PIK3C2A PRKCE STAT3
